# HIF3A (hypoxia inducible factor 3 subunit alpha)

Organism: Homo sapiens
Source: ChEA3 tissue library, osteoblast
Content: genes co-expressed with the factor in samples of this tissue

Co-expressed genes (300):
MIR1915HG CDC42EP5 FBN2 SSPOP FZD2 RP11-329A14.1 COL9A2 TLR9 PAPLN CHST2 NKX6-2 MAGEL2 SPRY1 EVA1B ZNF467 SPON2 PNMA8B AC234582.2 SLC5A2 PCDHA12 COL4A5 OBSCN ZNF497 RASSF4 RP11-578F21.10
MAMDC2 LRRC24 SINHCAFP1 PCDHA2 ARMC12 RASL10B SLC22A17 NIPAL4 RGPD1 RNASEK-C17orf49 PCDHA14 NR2F6 PCDHAC2 AMN JUND HOXC12 PCDHB2 SETP3 RRAS ADGRA2 ITM2C PCDHAC1 SOX12 DNM1 TGFBR3L
RGPD2 PCDHA5 PKIB PLD3 ZNF444 CHKB-CPT1B RASGRP2 BBC3 ZNF358 F2RL2 PER1 SH3BP2 GPR63 ACSS1 MAOA CCDC102A MMP23A GLT8D2 KCNH8 CICP3 OBSCN-AS1 FIBIN TSC22D3 MMP23B IP6K3
MKNK2 B4GALNT4 TRIP10 FAR2P4 SPEG KLF15 POTEF FKBP5 MIA MYPOP LAMP3 FBXO2 CTB-50E14.5 CTU1 CHST7 RPL36A-HNRNPH2 RNF44 SERPINA3 SPINK5 KLF2P1 TSPAN5 MARK4 OPN3 CHAT ZBTB16
GRIN3B TM6SF1 PLEKHH3 MEIS3 OLAH PRICKLE4 RP11-290H9.2 SPSB3 C1orf87 SIX5 PCDHA11 BCRP1 CTD-2544L4.1 CPT1B ZNF579 CEBPB FAR2P1 IGFBP2 TRIL FAR2P2 ZFP42 NME3 RP11-182J1.14 BMS1P10 ISYNA1
CDX1 ZCCHC3 BMF ADA2 COL18A1 AC104131.1 MTA1 PCDH8P1 AVIL GP1BB CST3 TMEM63C APBA3 GPAA1P2 HS6ST1P1 CALCR IER5 PPARG EVX2 CLSTN2 SLC18A3 MARCHF10 TACSTD2 AEBP1 PNMT
COL27A1 TMEM204 HMGN2P15 CACNA1H COL9A3 CSPG4P5 PCDHA7 ITPKC PGBD4P8 LEMD2 POLRMTP1 GRAMD1A YPEL2 KLF2P4 GOLGA8S IRS2 PGGHG PAX3 RP11-691N7.6 OPRL1 RP3-497J21.1 ARHGEF25 TRIM56 RASA4CP C15orf61
GPX3 CALY DNAJC4 ZSWIM4 CEBPD A1BG PPP1R3F UBALD1 DCHS2 TMUB2 EBF4 DLG4 NPW SH2D3C KIFC2 IGF2BP2 LHX8 ATP2B3 CLUHP4 TTYH3 HR FMO4 ZNF865 CLDN7 COL4A6
XPC GYPC ZNF580 PRDM11 RP11-977G19.10 AC234582.1 CTF1 GLRA4 MIB2 YPEL3 TFEB UNC5CL TNFRSF6B OBSL1 PDZD2 BEX4 PCDHGB6 MCRIP2P1 ZFTRAF1 CYTL1 POM121L3P BMS1P9 KRT18P3 SLC13A1 RP11-101E3.5
CDIPT ADRA1B CTC-260F20.3 MMRN1 MXD4 MIA-RAB4B CACFD1 CTD-3092A11.1 AKNAD1 RABAC1 RP11-17M15.2 SRRM3 FCGBP PCDHA3 PAPPA H3C9P IL32 HEXD PLCD3 CFD HS3ST4 TIGD5 AGRN HDAC7 SVEP1
PLA2G4B RNASEH1P2 DCAF8L2 ZNF775 MDFI MST1P2 TLE1 CITED4 PARP4P2 ALOX5AP FBLN1 SLC75A1 AC018755.16 TMEM238 AP000304.12 F2R SSBP4 GBGT1 CBY3 TMEM187 NYNRIN TJP3 RPL26P19 STK10 RHOU
DDX11L16 SLC26A6 POM121L1P TBX1 SOX18 SPARCL1 PMS2P7 PGS1 GRIA1 FBLN5 TMEM259 PILRA MIOX DDX11L9 ACHE MAML3 DRD4 SFRP2 FBLL1 AC098831.4 FBP2 TLL1 ZFPM1 RP11-216L13.17 HOXD11
